Organism: Xenopus laevis
Source: Alliance of Genome Resources disease annotations
Evidence codes: IEA electronic annotation

Associated genes (1):
- mlh3.L (mutL homolog 3 L homeolog): implicated via orthology, IEA based on MLH3 (Hsa)

Disease: hereditary nonpolyposis colorectal cancer type 7
A Lynch syndrome that has material basis in mutation in the MLH3 gene on chromosome 14q24.3.
Identifier: DOID:0070276
Synonyms: hereditary nonpolyposis colorectal cancer-7; HNPCC7; MLH3-related Lynch syndrome
Parent terms: is a Lynch syndrome
